Organism: Mus musculus
Source: TFLink, small- and large-scale evidence (part 2 of 5)

Targets, continued:
Cttn, Cttnbp2, Cttnbp2nl, Ctu1, Ctu2, Ctxn1, Ctxn2, Cuedc1, Cuedc2, Cul1, Cul2, Cul3, Cul4a, Cul4b, Cul5, Cul7, Cul9, Cuta, Cutc, Cux1, Cux2, Cwc15, Cwc22, Cwc25, Cwc27,
Cwf19l1, Cwf19l2, Cx3cl1, Cx3cr1, Cxadr, Cxcl1, Cxcl10, Cxcl11, Cxcl16, Cxcl17, Cxcl2, Cxcl3, Cxcl5, Cxcr3, Cxcr4, Cxcr5, Cxxc1, Cxxc4, Cxxc5, Cyb561, Cyb561a3, Cyb561d1, Cyb561d2, Cyb5a, Cyb5b,
Cyb5d1, Cyb5d2, Cyb5r1, Cyb5r2, Cyb5r3, Cyb5r4, Cyb5rl, Cyba, Cybb, Cybc1, Cyc1, Cycs, Cyfip1, Cyfip2, Cygb, Cyhr1, Cyld, Cyp11a1, Cyp1a1, Cyp1b1, Cyp20a1, Cyp21a1, Cyp24a1, Cyp26a1, Cyp27a1,
Cyp27b1, Cyp2c23, Cyp2c55, Cyp2d22, Cyp2j6, Cyp2j9, Cyp2r1, Cyp2s1, Cyp2t4, Cyp2u1, Cyp2w1, Cyp39a1, Cyp46a1, Cyp4f13, Cyp4f16, Cyp4f17, Cyp4f18, Cyp4v3, Cyp51, Cyp7b1, Cypt3, Cyren, Cyria, Cyrib, Cys1,
Cysltr1, Cysltr2, Cysrt1, Cystm1, Cyth1, Cyth2, Cyth3, Cyth4, Cytip, Cytl1, Czib, D130043K22Rik, D130052B06Rik, D16Ertd472e, D17H6S53E, D2hgdh, D330020A13Rik, D3Ertd751e, D430019H16Rik, D430041D05Rik, D5Ertd579e, D630036H23Rik, D630045J12Rik, D7Ertd443e, D8Ertd738e,
D930020B18Rik, D930048N14Rik, Daam1, Dab1, Dab2, Dab2ip, Dach2, Dact1, Dact3, Dad1, Dag1, Dagla, Daglb, Dalrd3, Dap, Dap3, Dapk1, Dapk2, Dapk3, Dapp1, Dars1, Dars2, Daw1, Daxx, Dazap1,
Dazap2, Dbf4, Dbh, Dbi, Dbil5, Dbn1, Dbndd1, Dbndd2, Dbnl, Dbp, Dbr1, Dbt, Dcaf1, Dcaf10, Dcaf11, Dcaf12, Dcaf12l1, Dcaf13, Dcaf15, Dcaf17, Dcaf4, Dcaf5, Dcaf6, Dcaf7, Dcaf8,
Dcakd, Dcbld1, Dcbld2, Dcc, Dcdc2a, Dcdc2b, Dchs1, Dck, Dclk1, Dclk2, Dclk3, Dclre1a, Dclre1b, Dclre1c, Dcn, Dcp1a, Dcp1b, Dcp2, Dcph1, Dcps, Dcst1, Dctd, Dctn1, Dctn2, Dctn3,
Dctn4, Dctn5, Dctn6, Dctpp1, Dcun1d1, Dcun1d2, Dcun1d3, Dcun1d4, Dcun1d5, Dcx, Dcxr, Dda1, Ddah2, Ddb1, Ddb2, Ddc, Ddhd1, Ddhd2, Ddi2, Ddias, Ddit3, Ddit4, Ddit4l, Ddn, Ddo,
Ddost, Ddr1, Ddrgk1, Ddt, Ddx1, Ddx10, Ddx11, Ddx17, Ddx18, Ddx19a, Ddx19b, Ddx20, Ddx21, Ddx23, Ddx24, Ddx25, Ddx27, Ddx28, Ddx31, Ddx39a, Ddx39b, Ddx3x, Ddx3y, Ddx41, Ddx42,
Ddx46, Ddx47, Ddx49, Ddx50, Ddx51, Ddx52, Ddx54, Ddx55, Ddx56, Ddx59, Ddx6, Ddx60, Deaf1, Decr1, Decr2, Dedd, Dedd2, Def6, Def8, Defb1, Defb21, Defb23, Defb28, Defb29, Defb3,
Defb30, Defb36, Defb43, Degs1, Dek, Dele1, Dennd10, Dennd11, Dennd1a, Dennd1b, Dennd1c, Dennd2a, Dennd2b, Dennd2c, Dennd2d, Dennd3, Dennd4a, Dennd4b, Dennd4c, Dennd5a, Dennd5b, Dennd6a, Dennd6b, Denr, Depdc1a,
Depdc1b, Depdc5, Depdc7, Depp1, Deptor, Dera, Derl1, Derl2, Derl3, Derpc, Des, Desi1, Desi2, Det1, Deup1, Dexi, Dffa, Dffb, Dgat1, Dgat2, Dgcr2, Dgcr6, Dgcr8, Dgka, Dgkb,
Dgkd, Dgke, Dgkg, Dgkh, Dgki, Dgkq, Dgkz, Dglucy, Dguok, Dhcr24, Dhcr7, Dhdds, Dhdh, Dhfr, Dhodh, Dhps, Dhrs1, Dhrs11, Dhrs13, Dhrs2, Dhrs3, Dhrs4, Dhrs7, Dhrs7b, Dhrs9,
Dhtkd1, Dhx15, Dhx16, Dhx29, Dhx30, Dhx32, Dhx33, Dhx34, Dhx35, Dhx36, Dhx37, Dhx38, Dhx40, Dhx57, Dhx58, Dhx8, Dhx9, Diablo, Diaph1, Diaph2, Diaph3, Dicer1, Dido1, Dimt1, Dio1,
Dio2, Dio3, Dip2a, Dip2b, Dip2c, Dipk1a, Dipk1b, Dipk1c, Dipk2a, Diras1, Diras2, Dis3, Dis3l, Dis3l2, Disc1, Disp1, Disp2, Disp3, Dixdc1, Dkc1, Dkk1, Dkk3, Dkkl1, Dlat, Dlc1,
Dld, Dlec1, Dleu7, Dlg1, Dlg3, Dlg4, Dlg5, Dlgap1, Dlgap2, Dlgap3, Dlgap4, Dlgap5, Dlk1, Dlk2, Dll1, Dll3, Dll4, Dlst, Dlx1, Dlx2, Dlx4, Dmac1, Dmac2, Dmac2l, Dmap1,
Dmbx1, Dmc1, Dmd, Dmgdh, Dmkn, Dmpk, Dmrt1, Dmrt2, Dmrta1, Dmrta2, Dmrtb1, Dmrtc2, Dmtf1, Dmwd, Dmxl1, Dmxl2, Dna2, Dnaaf1, Dnaaf10, Dnaaf11, Dnaaf19, Dnaaf2, Dnaaf3, Dnaaf4, Dnaaf5,
Dnaaf6, Dnah1, Dnah10, Dnah11, Dnah14, Dnah17, Dnah6, Dnah7a, Dnah7b, Dnah7c, Dnah9, Dnai1, Dnai2, Dnai3, Dnai4, Dnai7, Dnaja1, Dnaja2, Dnaja3, Dnaja4, Dnajb1, Dnajb11, Dnajb12, Dnajb13, Dnajb14,
Dnajb2, Dnajb3, Dnajb4, Dnajb5, Dnajb6, Dnajb9, Dnajc1, Dnajc10, Dnajc11, Dnajc12, Dnajc13, Dnajc14, Dnajc15, Dnajc16, Dnajc17, Dnajc18, Dnajc19, Dnajc2, Dnajc21, Dnajc22, Dnajc24, Dnajc25, Dnajc27, Dnajc28, Dnajc3,
Dnajc30, Dnajc4, Dnajc5, Dnajc5b, Dnajc5g, Dnajc7, Dnajc8, Dnajc9, Dnal1, Dnal4, Dnali1, Dnase1, Dnase1l1, Dnase1l2, Dnase1l3, Dnase2a, Dnd1, Dner, Dnhd1, Dnlz, Dnm1, Dnm1l, Dnm2, Dnm3, Dnmbp,
Dnmt1, Dnmt3a, Dnmt3b, Dnpep, Dnph1, Dnttip1, Dnttip2, Doc2a, Doc2b, Doc2g, Dock10, Dock11, Dock2, Dock3, Dock4, Dock5, Dock6, Dock7, Dock8, Dock9, Dohh, Dok1, Dok2, Dok3, Dok4,
Dok5, Dok7, Dolk, Dolpp1, Donson, Dop1a, Dop1b, Dot1l, Dpagt1, Dpcd, Dpep2, Dpep3, Dpf1, Dpf2, Dpf3, Dph1, Dph2, Dph3, Dph5, Dph6, Dph7, Dpm1, Dpm2, Dpm3, Dpp3,
Dpp4, Dpp6, Dpp7, Dpp8, Dpp9, Dppa2, Dppa4, Dppa5a, Dpy19l1, Dpy19l2, Dpy19l3, Dpy19l4, Dpy30, Dpysl2, Dpysl3, Dpysl4, Dpysl5, Dqx1, Dr1, Dram1, Dram2, Drap1, Drc1, Drc10, Drc11,
Drc12, Drc2, Drc3, Drc4, Drc5, Drc8, Drd1, Drd2, Drg1, Drg2, Drosha, Dscaml1, Dscc1, Dse, Dsel, Dsg2, Dsg3, Dsn1, Dsp, Dst, Dstn, Dstyk, Dtd1, Dtd2, Dtl,
Dtnb, Dtnbp1, Dtwd1, Dtwd2, Dtx1, Dtx2, Dtx3, Dtx3l, Dtx4, Dtymk, Duox2, Duoxa2, Dus1l, Dus2, Dus3l, Dus4l, Dusp1, Dusp10, Dusp11, Dusp12, Dusp13, Dusp14, Dusp15, Dusp16, Dusp18,
Dusp19, Dusp2, Dusp22, Dusp23, Dusp28, Dusp3, Dusp4, Dusp5, Dusp6, Dusp7, Dusp8, Dusp9, Dut, Dux, Dvl1, Dvl2, Dvl3, Dxo, Dydc1, Dym, Dync1h1, Dync1i1, Dync1i2, Dync1li1, Dync1li2,
Dync2h1, Dync2i1, Dync2li1, Dynll1, Dynll2, Dynlrb1, Dynlrb2, Dynlt1, Dynlt2b, Dynlt3, Dynlt4, Dyrk1a, Dyrk1b, Dyrk2, Dyrk3, Dyrk4, Dysf, Dzank1, Dzip1, Dzip3, E030030I06Rik, E130114P18Rik, E130116L18Rik, E130208F15Rik, E230025N22Rik,
E2f1, E2f2, E2f3, E2f4, E2f5, E2f6, E2f7, E2f8, E4f1, Eaf1, Eaf2, Eapp, Ears2, Ebag9, Ebf1, Ebf2, Ebf4, Ebi3, Ebna1bp2, Ebp, Ebpl, Ecd, Ece1, Ece2, Ecel1,
Ech1, Echdc1, Echdc2, Echdc3, Echs1, Eci1, Eci2, Eci3, Ecm1, Ecpas, Ecscr, Ecsit, Ect2, Ect2l, Eda, Eda2r, Edar, Edaradd, Edc3, Edc4, Eddm13, Edem1, Edem2, Edem3, Edf1,
Edil3, Edn1, Edrf1, Eea1, Eed, Eef1a1, Eef1akmt1, Eef1akmt2, Eef1akmt3, Eef1akmt4, Eef1b2, Eef1d, Eef1e1, Eef1g, Eef2, Eef2k, Eef2kmt, Eefsec, Eeig1, Eeig2, Eepd1, Efcab11, Efcab12, Efcab14, Efcab6,
Efcab7, Efcab9, Efcc1, Efemp2, Efhb, Efhc1, Efhc2, Efhd2, Efl1, Efna1, Efna2, Efna3, Efna4, Efna5, Efnb1, Efnb2, Efnb3, Efr3a, Efr3b, Eftud2, Egf, Egfem1, Egfl6, Egfl7, Egln1,
Egln2, Egln3, Egr1, Egr2, Egr3, Egr4, Ehbp1, Ehbp1l1, Ehd1, Ehd2, Ehd3, Ehd4, Ehf, Ehhadh, Ehmt1, Ehmt2, Ei24, Eid1, Eid2, Eid2b, Eif1, Eif1a, Eif1ad, Eif1ax, Eif1b,
Eif2a, Eif2ak1, Eif2ak2, Eif2ak3, Eif2ak4, Eif2b1, Eif2b2, Eif2b3, Eif2b4, Eif2b5, Eif2d, Eif2s1, Eif2s2, Eif2s3x, Eif3a, Eif3b, Eif3c, Eif3d, Eif3e, Eif3f, Eif3g, Eif3h, Eif3i, Eif3j1, Eif3k,
Eif3l, Eif3m, Eif4a1, Eif4a2, Eif4a3, Eif4b, Eif4e, Eif4e1b, Eif4e2, Eif4e3, Eif4ebp1, Eif4ebp2, Eif4ebp3, Eif4enif1, Eif4g1, Eif4g2, Eif4g3, Eif4h, Eif5, Eif5a, Eif5a2, Eif5b, Eif6, Eipr1, Elac1,
Elac2, Elapor1, Elapor2, Elavl1, Elavl2, Elavl3, Elavl4, Elf1, Elf2, Elf3, Elf4, Elf5, Elfn1, Elfn2, Elk1, Elk3, Elk4, Ell, Ell2, Ell3, Elmo1, Elmo2, Elmo3, Elmod1, Elmod2,
Elmod3, Eln, Eloa, Elob, Elobl, Eloc, Elof1, Elovl1, Elovl2, Elovl3, Elovl5, Elovl6, Elovl7, Elp1, Elp2, Elp3, Elp4, Elp5, Elp6, Emb, Emc1, Emc10, Emc2, Emc3, Emc4,
Emc6, Emc7, Emc8, Emc9, Emcn, Emd, Eme1, Eme2, Emg1, Emid1, Emilin1, Emilin2, Eml1, Eml2, Eml3, Eml4, Eml5, Eml6, Emp1, Emp2, Emp3, Emsy, Emx1, Emx2, En1,
En2, Enah, Enc1, Endod1, Endog, Endou, Endov, Eng, Engase, Enho, Enkd1, Enkur, Eno1, Eno2, Eno3, Eno4, Enoph1, Enox1, Enox2, Enpep, Enpp1, Enpp2, Enpp4, Enpp6, Ensa,
Enthd1, Entpd1, Entpd2, Entpd5, Entpd6, Entpd7, Entr1, Entrep1, Entrep2, Entrep3, Eny2, Eogt, Eomes, Ep300, Ep400, Epas1, Epb41, Epb41l1, Epb41l2, Epb41l4a, Epb41l4b, Epb41l5, Epc1, Epc2, Epcam,
Epdr1, Epg5, Epha1, Epha2, Epha3, Epha4, Epha5, Epha6, Epha7, Ephb1, Ephb2, Ephb3, Ephb4, Ephb6, Ephx1, Ephx2, Ephx3, Ephx4, Epm2a, Epm2aip1, Epn1, Epn2, Epo, Epop, Eprs1,
Eps15, Eps15l1, Eps8, Eps8l1, Eps8l2, Epsti1, Eral1, Erap1, Eras, Erbb2, Erbb3, Erbb4, Erbin, Erc1, Erc2, Ercc1, Ercc2, Ercc3, Ercc4, Ercc5, Ercc6, Ercc6l, Ercc6l2, Ercc8, Erfe,
Erg28, Ergic1, Ergic2, Ergic3, Erh, Eri1, Eri2, Eri3, Erich1, Erich2, Erich5, Erich6b, Erlec1, Erlin1, Erlin2, Erln, Ermap, Ermard, Ermardl1, Ermardl2, Ermp1, Ern1, Ero1a, Ero1b, Erp29,
Erp44, Errfi1, Esam, Esco1, Esco2, Esd, Esf1, Esp8, Espl1, Espn, Espnl, Esr1, Esr2, Esrp1, Esrp2, Esrra, Esrrb, Esrrg, Ess2, Esyt1, Esyt2, Esyt3, Etaa1, Etf1, Etfa,
Etfb, Etfbkmt, Etfdh, Etfrf1, Ethe1, Etl4, Etnk1, Etnk2, Ets1, Ets2, Etv1, Etv3, Etv4, Etv5, Etv6, Eva1b, Eva1c, Evc2, Evi2a, Evi2b, Evi5, Evi5l, Evl, Evpl, Evx1,
Evx2, Ewsr1, Exd1, Exd2, Exo1, Exo5, Exoc1, Exoc2, Exoc3, Exoc3l4, Exoc4, Exoc5, Exoc6, Exoc6b, Exoc7, Exoc8, Exog, Exosc1, Exosc10, Exosc2, Exosc3, Exosc4, Exosc5, Exosc7, Exosc8,
Exosc9, Exph5, Ext1, Ext2, Extl1, Extl2, Extl3, Eya1, Eya2, Eya3, Ezh1, Ezh2, Ezr, F11r, F2, F2r, F2rl1, F2rl3, F3, F5, F8, F8a, F930017D23Rik, Fa2h, Faah,
Faap100, Faap20, Faap24, Fabp12, Fabp3, Fabp5, Fadd, Fads1, Fads2, Fads3, Fads6, Faf1, Faf2, Fah, Fahd1, Fahd2a, Faim, Faim2, Fam107a, Fam107b, Fam110a, Fam110b, Fam110c, Fam110d, Fam111a,
Fam114a1, Fam114a2, Fam117a, Fam117b, Fam120a, Fam120b, Fam120c, Fam124a, Fam124b, Fam131a, Fam131b, Fam131c, Fam133b, Fam135a, Fam135b, Fam13a, Fam13b, Fam13c, Fam149a, Fam149b, Fam151a, Fam151b, Fam161a, Fam161b, Fam162a,
Fam163b, Fam167a, Fam167b, Fam168a, Fam168b, Fam169a, Fam169b, Fam171a1, Fam171a2, Fam171b, Fam174a, Fam174c, Fam178b, Fam181a, Fam181b, Fam185a, Fam187b, Fam193a, Fam193b, Fam199x, Fam204a, Fam20a, Fam20b, Fam20c, Fam216a,
Fam217b, Fam219a, Fam219b, Fam220a, Fam221a, Fam221b, Fam222a, Fam222b, Fam227a, Fam227b, Fam228b, Fam229a, Fam229b, Fam234a, Fam234b, Fam240a, Fam241a, Fam241b, Fam32a, Fam3a, Fam3c, Fam43a, Fam43b, Fam47e, Fam50a,
Fam53a, Fam53b, Fam53c, Fam72a, Fam76a, Fam76b, Fam78a, Fam78b, Fam81a, Fam89a, Fam89b, Fam8a1, Fam90a1b, Fam91a1, Fam98a, Fam98b, Fam98c, Fan1, Fanca, Fancb, Fancc, Fancd2, Fancd2os, Fance, Fancf,
Fancg, Fanci, Fancl, Fancm, Fank1, Far1, Farp1, Farp2, Fars2, Farsa, Farsb, Fas, Fasl, Fasn, Fastk, Fastkd1, Fastkd2, Fastkd3, Fastkd5, Fat1, Fau, Faxc, Fbf1, Fbh1, Fbl,
Fblim1, Fbll1, Fbln1, Fbln2, Fbln7, Fbn1, Fbp2, Fbrsl1, Fbxl12, Fbxl13, Fbxl14, Fbxl15, Fbxl16, Fbxl17, Fbxl18, Fbxl19, Fbxl2, Fbxl20, Fbxl21, Fbxl22, Fbxl3, Fbxl4, Fbxl5, Fbxl6, Fbxl7,
Fbxl8, Fbxl9, Fbxo10, Fbxo11, Fbxo15, Fbxo16, Fbxo17, Fbxo2, Fbxo21, Fbxo22, Fbxo24, Fbxo25, Fbxo27, Fbxo28, Fbxo3, Fbxo30, Fbxo31, Fbxo32, Fbxo33, Fbxo34, Fbxo36, Fbxo38, Fbxo39, Fbxo4, Fbxo40,
Fbxo41, Fbxo42, Fbxo43, Fbxo44, Fbxo45, Fbxo46, Fbxo47, Fbxo48, Fbxo5, Fbxo6, Fbxo7, Fbxo8, Fbxo9, Fbxw10, Fbxw11, Fbxw17, Fbxw2, Fbxw4, Fbxw5, Fbxw7, Fbxw8, Fbxw9, Fcer1g, Fcer2a, Fcf1,
Fcgbp, Fcgr1, Fcgr2b, Fcgr3, Fcgr4, Fcgrt, Fcho1, Fcho2, Fchsd1, Fchsd2, Fcmr, Fcna, Fcor, Fcrl1, Fcrl5, Fcrla, Fcsk, Fdft1, Fdps, Fdx1, Fdx2, Fdxacb1, Fdxr, Fech, Fem1a,
Fem1b, Fem1c, Fen1, Fer, Fer1l5, Fermt2, Fermt3, Ferry3, Fetub, Fez1, Fez2, Fezf1, Ffar1, Ffar2, Ffar4, Fgd1, Fgd2, Fgd3, Fgd4, Fgd5, Fgd6, Fgf1, Fgf10, Fgf12, Fgf13,
Fgf15, Fgf16, Fgf17, Fgf18, Fgf2, Fgf20, Fgf22, Fgf23, Fgf4, Fgf7, Fgf9, Fgfbp1, Fgfbp3, Fgfr1, Fgfr1op2, Fgfr2, Fgfr3, Fgfr4, Fgfrl1, Fggy, Fgl2, Fgr, Fh1, Fhad1, Fhdc1,
Fhip1b, Fhip2a, Fhit, Fhl3, Fhl4, Fhod1, Fhod3, Fibp, Ficd, Fig4, Fign, Fignl1, Filip1, Filip1l, Fimp1, Fip1l1, Fis1, Fitm2, Fiz1, Fkbp11, Fkbp14, Fkbp15, Fkbp1a, Fkbp1b, Fkbp2,
Fkbp3, Fkbp4, Fkbp5, Fkbp7, Fkbp8, Fkbp9, Fkbpl, Fkrp, Fktn, Flad1, Flcn, Fli1, Flii, Flna, Flnb, Flot1, Flot2, Flrt3, Flt3, Flt3l, Flt4, Flvcr1, Flvcr2, Flywch1, Flywch2,
Fmc1, Fmn1, Fmn2, Fmnl1, Fmnl2, Fmnl3, Fmo4, Fmo5, Fmo6, Fmod, Fmr1, Fn1, Fn3k, Fn3krp, Fnbp1, Fnbp1l, Fnbp4, Fndc1, Fndc11, Fndc3a, Fndc3b, Fndc3c1, Fndc4, Fndc7, Fndc9,
Fnip1, Fnip2, Fnta, Fntb, Focad, Folh1, Folr1, Fos, Fosb, Fosl1, Fosl2, Foxa3, Foxb2, Foxd1, Foxd2, Foxe1, Foxf1, Foxh1, Foxi3, Foxj1, Foxj2, Foxj3, Foxk1, Foxk2, Foxm1,
Foxn2, Foxn3, Foxo1, Foxo3, Foxo4, Foxo6, Foxp1, Foxp2, Foxp4, Foxq1, Foxr1, Foxred1, Foxred2, Foxs1, Fpgs, Fpgt, Fra10ac1, Fras1, Frat1, Frat2, Frem3, Frg1, Frg2f1, Frmd3, Frmd4a,
Frmd4b, Frmd5, Frmd6, Frmd8, Frmpd1, Frs2, Frs3, Fry, Fryl, Frzb, Fsbp, Fscn1, Fsd1, Fsd1l, Fsip1, Fst, Fstl1, Fstl3, Fstl5, Fth1, Ftl1, Fto, Ftsj1, Ftsj3, Fubp1,
Fubp3, Fuca1, Fuca2, Fundc1, Fundc2, Fuom, Furin, Fus, Fut1, Fut10, Fut4, Fut7, Fut8, Fut9, Fuz, Fv1, Fxn, Fxr1, Fxr2, Fxyd3, Fxyd5, Fxyd6, Fxyd7, Fyb1, Fyco1,
Fyn, Fyttd1, Fzd1, Fzd10, Fzd2, Fzd3, Fzd4, Fzd5, Fzd6, Fzd7, Fzd8, Fzd9, Fzr1, G0s2, G2e3, G3bp1, G3bp2, G430095P16Rik, G530012D18Rik, G6pc3, G6pdx, Gaa, Gab1, Gab2, Gab3,
Gabarap, Gabarapl1, Gabarapl2, Gabbr1, Gabpa, Gabpb1, Gabpb2, Gabra2, Gabra5, Gabrb2, Gabrb3, Gabrd, Gabrg1, Gad1, Gad2, Gadd45a, Gadd45b, Gadd45g, Gadl1, Gak, Gal3st1, Gal3st3, Gal3st4, Galc, Gale,
Galk1, Galk2, Galm, Galns, Galnt1, Galnt10, Galnt12, Galnt13, Galnt14, Galnt17, Galnt18, Galnt2, Galnt3, Galnt4, Galnt6, Galnt7, Galr1, Galr2, Galr3, Galt, Gamt, Gan, Ganab, Ganc, Gap43,
Gapdh, Gapdhs, Gapt, Gapvd1, Gar1, Garem1, Garem2, Garin1a, Garin5a, Garnl3, Garre1, Gars1, Gart, Gas1, Gas2, Gas2l1, Gas2l3, Gas6, Gas7, Gask1a, Gask1b, Gast, Gata2, Gata3, Gata3os,
Gata3un, Gata4, Gata5, Gata6, Gatad1, Gatad2a, Gatad2b, Gatb, Gatc, Gatd1, Gatd3a, Gatm, Gba1, Gba2, Gbe1, Gbf1, Gbp10, Gbp11, Gbp2, Gbp4, Gbp5, Gbp6, Gbp7, Gbp8, Gbp9,
Gbx1, Gbx2, Gca, Gcat, Gcc1, Gcc2, Gcdh, Gcfc2, Gcgr, Gch1, Gchfr, Gck, Gclc, Gclm, Gcm1, Gcn1, Gcnt1, Gcnt2, Gcnt3, Gcnt4, Gcnt7, Gcsam, Gcsh, Gda, Gdap1,
Gdap2, Gde1, Gdf1, Gdf11, Gdf3, Gdf5, Gdf7, Gdf9, Gdi1, Gdi2, Gdnf, Gdpd1, Gdpd2, Gdpd4, Gdpd5, Gdpgp1, Gem, Gemin2, Gemin4, Gemin5, Gemin6, Gemin7, Gemin8, Gen1, Get1,
Get3, Get4, Gfap, Gfer, Gfi1b, Gfm1, Gfm2, Gfod1, Gfod2, Gfpt1, Gfpt2, Gfra1, Gfra2, Gfra4, Gfus, Gga1, Gga2, Gga3, Ggact, Ggct, Ggcx, Ggh, Ggn, Ggnbp1, Ggnbp2,
Ggps1, Ggt1, Ggt5, Ggt6, Ggt7, Ggta1, Gh, Ghdc, Ghitm, Ghr, Ghrh, Gid4, Gid8, Gigyf1, Gigyf2, Gimap1, Gimap3, Gimap4, Gimap5, Gimap6, Gimap7, Gimap8, Gimap9, Gin1, Ginm1,
Gins1, Gins2, Gins3, Gins4, Gipc1, Gipc2, Gipc3, Gipr, Git1, Git2, Gja1, Gja3, Gja4, Gja5, Gjb1, Gjb2, Gjb3, Gjc1, Gjc2, Gje1, Gk, Gk5, Gkap1, Gla, Glb1,
Glb1l, Glb1l2, Glcci1, Glce, Gldc, Gle1, Glg1, Gli1, Gli2, Glipr1, Glipr1l1, Glipr2, Glis1, Glis2, Glis3, Glmn, Glmp, Glo1, Glod4, Glp1r, Glp2r, Glra1, Glra2, Glra3, Glrb,
Glrx, Glrx2, Glrx3, Glrx5, Gls, Gls2, Glt1d1, Glt28d2, Glt6d2, Glt8d1, Glt8d2, Gltd3, Gltp, Glud1, Glul, Glyr1, Gm10032, Gm10190, Gm10295, Gm10300, Gm10306, Gm10382, Gm10384, Gm10392, Gm10447,
Gm10549, Gm10642, Gm10643, Gm10644, Gm10699, Gm10715, Gm10717, Gm10718, Gm10719, Gm10720, Gm10721, Gm10722, Gm10762, Gm10778, Gm10801, Gm10837, Gm10840, Gm10941, Gm10961, Gm10964, Gm11042, Gm11110, Gm11149, Gm11168, Gm11172,
Gm11175, Gm1123, Gm11444, Gm11627, Gm11992, Gm12117, Gm12185, Gm12258, Gm13090, Gm13271, Gm13275, Gm13278, Gm13889, Gm14137, Gm14322, Gm14325, Gm14393, Gm14401, Gm14403, Gm14412, Gm14443, Gm14548, Gm15217, Gm15446, Gm15517,
Gm15557, Gm16181, Gm16253, Gm17268, Gm17324, Gm17349, Gm17617, Gm17720, Gm19426, Gm19684, Gm20390, Gm20403, Gm20422, Gm20431, Gm20441, Gm20449, Gm20458, Gm20479, Gm20503, Gm20517, Gm20518, Gm20521, Gm20532, Gm20537, Gm20547,
Gm20604, Gm20661, Gm20695, Gm20696, Gm20708, Gm20715, Gm20721, Gm21738, Gm21798, Gm21969, Gm21974, Gm21981, Gm21983, Gm21985, Gm21992, Gm2237, Gm2381, Gm26596, Gm266, Gm26620, Gm26920, Gm26938, Gm26965, Gm27021, Gm27029,
Gm28036, Gm28041, Gm28042, Gm28043, Gm28044, Gm28047, Gm28051, Gm28053, Gm28308, Gm28434, Gm28539, Gm28557, Gm28778, Gm29094, Gm29394, Gm29427, Gm29609, Gm2a, Gm3086, Gm3336, Gm3468, Gm3604, Gm3625, Gm37240, Gm3739,
Gm37988, Gm4131, Gm42688, Gm42791, Gm42878, Gm42957, Gm43302, Gm43518, Gm43552, Gm43720, Gm43738, Gm44503, Gm4861, Gm49342, Gm49486, Gm5111, Gm5113, Gm5134, Gm5141, Gm5148, Gm527, Gm5431, Gm5444, Gm5447, Gm5464,
Gm5468, Gm5475, Gm5617, Gm5784, Gm5901, Gm6034, Gm6658, Gm6899, Gm7008, Gm7168, Gm8113, Gm8206, Gm8281, Gm8369, Gm867, Gm9, Gm973, Gm9776, Gm9903, Gm9922, Gm9925, Gm9936, Gm9945, Gm9949, Gm9955,
Gm9958, Gm9978, Gm9996, Gmcl1, Gmds, Gmeb1, Gmeb2, Gmfb, Gmfg, Gmip, Gml, Gml2, Gmnn, Gmppa, Gmppb, Gmpr, Gmpr2, Gmps, Gna11, Gna12, Gna13, Gna14, Gna15, Gnai1, Gnai2,
Gnai3, Gnal, Gnao1, Gnaq, Gnas, Gnat1, Gnat2, Gnaz, Gnb1, Gnb1l, Gnb2, Gnb3, Gnb4, Gne, Gng10, Gng11, Gng12, Gng2, Gng5, Gng7, Gng8, Gngt2, Gnl1, Gnl2, Gnl3,
Gnl3l, Gnpat, Gnpda1, Gnpda2, Gnpnat1, Gnptab, Gnptg, Gnrh1, Gns, Golga1, Golga2, Golga3, Golga4, Golga5, Golga7, Golgb1, Golim4, Golm1, Golm2, Golph3, Golph3l, Golt1b, Gon4l, Gon7, Gopc,
Gorab, Gorasp1, Gorasp2, Gosr1, Gosr2, Got1, Got2, Gp1bb, Gpaa1, Gpalpp1, Gpam, Gpank1, Gpat3, Gpat4, Gpatch1, Gpatch11, Gpatch2, Gpatch2l, Gpatch3, Gpatch4, Gpatch8, Gpbp1, Gpbp1l1, Gpc1, Gpc2,
Gpc4, Gpc5, Gpc6, Gpcpd1, Gpd1, Gpd1l, Gpd2, Gpha2, Gphn, Gphr, Gpi1, Gpkow, Gpld1, Gpn1, Gpn2, Gpn3, Gpr107, Gpr108, Gpr12, Gpr132, Gpr137, Gpr137b, Gpr137c, Gpr141, Gpr146,
Gpr151, Gpr153, Gpr155, Gpr156, Gpr157, Gpr158, Gpr160, Gpr171, Gpr173, Gpr174, Gpr176, Gpr18, Gpr180, Gpr183, Gpr19, Gpr20, Gpr25, Gpr3, Gpr34, Gpr35, Gpr37, Gpr37l1, Gpr39, Gpr4, Gpr55,
Gpr63, Gpr65, Gpr68, Gpr75, Gpr83, Gpr84, Gpr85, Gprasp1, Gprasp2, Gprasp3, Gprc5a, Gprc5b, Gprc5c, Gprin1, Gprin2, Gprin3, Gps1, Gps2, Gpsm1, Gpsm2, Gpsm3, Gpt, Gpt2, Gpx1, Gpx3,
Gpx4, Gpx5, Gpx7, Gpx8, Gramd1a, Gramd1b, Gramd2a, Gramd2b, Gramd4, Grap, Grap2, Grb10, Grb14, Grb2, Grb7, Grcc10, Greb1, Greb1l, Grem1, Grep1, Grhl1, Grhl2, Grhl3, Grhpr, Gria2,
Gria3, Grid2ip, Grik2, Grik3, Grik4, Grik5, Grin1, Grin2a, Grin2b, Grin2c, Grin3a, Grin3b, Grina, Grip1, Grip2, Gripap1, Grk2, Grk3, Grk4, Grk5, Grk6, Grm1, Grm2, Grm4, Grm6,
Grm8, Grn, Grpel1, Grpel2, Grpr, Grsf1, Grtp1, Grwd1, Gsap, Gsc2, Gscdt, Gsdmd, Gsdme, Gse1, Gsg1, Gsg1l, Gsk3a, Gsk3b, Gskip, Gsn, Gspt1, Gspt2, Gsr, Gss, Gsta3,
Gsta4, Gstcd, Gstk1, Gstm1, Gstm2, Gstm4, Gstm5, Gstm6, Gstm7, Gsto1, Gsto2, Gstp1, Gstp2, Gstp3, Gstt1, Gstt2, Gstt3, Gstz1, Gsx1, Gtf2a1, Gtf2a1l, Gtf2a2, Gtf2b, Gtf2e1, Gtf2e2,
Gtf2f1, Gtf2f2, Gtf2h1, Gtf2h2, Gtf2h3, Gtf2h4, Gtf2h5, Gtf2i, Gtf2ird1, Gtf2ird2, Gtf3a, Gtf3c1, Gtf3c2, Gtf3c3, Gtf3c4, Gtf3c5, Gtf3c6, Gtpbp1, Gtpbp10, Gtpbp2, Gtpbp3, Gtpbp4, Gtpbp6, Gtpbp8, Gtse1,
Gtsf1, Guca2b, Gucd1, Gucy1a2, Guf1, Guk1, Gulo, Gulp1, Gusb, Gxylt1, Gxylt2, Gyg1, Gypa, Gypc, Gys1, Gzf1, Gzmm, H13, H1f1, H1f10, H1f2, H1f3, H1f4, H1f5, H1f7,
H1f8, H1f9, H2-Aa, H2-Ab1, H2-D1, H2-DMa, H2-DMb1, H2-DMb2, H2-Eb1, H2-Eb2, H2-K1, H2-M3, H2-M5, H2-Oa, H2-Ob, H2-Q4, H2-Q6, H2-Q7, H2-T10, H2-T22, H2-T23, H2-T24, H2-T25, H2-T5, H2ac10,
H2ac11, H2ac12, H2ac13, H2ac15, H2ac18, H2ac20, H2ac21, H2ac22, H2ac23, H2ac25, H2ac4, H2ac6, H2ac7, H2ac8, H2aj, H2ax, H2az1, H2az2, H2bc12, H2bc14, H2bc18, H2bc21, H2bc22, H2bc27, H2bc3,
H2bc4, H2bc7, H2bc9, H2bl1, H3-3a, H3c1, H3c2, H4c1, H60b, H6pd, Haao, Habp4, Hacd1, Hacd2, Hacd3, Hacd4, Hace1, Hacl1, Hacl2, Hadh, Hadha, Hadhb, Hagh, Haghl, Hal,
Hamp, Hap1, Hapln2, Hapln4, Harbi1, Hars1, Hars2, Has2, Has3, Haspin, Hat1, Haus1, Haus2, Haus3, Haus4, Haus5, Haus6, Haus7, Haus8, Havcr1, Hax1, Hbb-y, Hbegf, Hbp1, Hbq1a,
Hbq1b, Hbs1l, Hc, Hcar1, Hcar2, Hccs, Hcfc1, Hcfc1r1, Hcfc2, Hck, Hcls1, Hcn1, Hcn2, Hcn3, Hcn4, Hcrtr1, Hcst, Hdac1, Hdac10, Hdac11, Hdac4, Hdac5, Hdac6, Hdac7, Hdac8,
Hdac9, Hdc, Hddc2, Hddc3, Hdgf, Hdgfl2, Hdgfl3, Hdhd2, Hdhd3, Hdhd5, Hdlbp, Heatr1, Heatr3, Heatr5a, Heatr5b, Heatr6, Hebp1, Heca, Hectd1, Hectd2, Hectd3, Hectd4, Hecw2, Heg1, Helb,
Hells, Helq, Helz, Helz2, Hemgn, Hemk1, Hemk2, Hepacam2, Herc1, Herc2, Herc3, Herc4, Herc6, Herpud1, Herpud2, Hes1, Hes2, Hes5, Hes6, Hexa, Hexb, Hexd, Hexim1, Hexim2, Hey2,
Heyl, Hfe, Hfm1, Hgfac, Hgh1, Hgs, Hgsnat, Hhat, Hhatl, Hhex, Hhip, Hhla1, Hibadh, Hibch, Hic1, Hic2, Hid1, Hif1a, Hif1an, Hif3a, Higd1a, Higd2a, Hikeshi, Hilpda, Hinfp,
Hint1, Hint2, Hint3, Hip1, Hip1r, Hipk1, Hipk2, Hipk3, Hipk4, Hira, Hirip3, Hist1h2ap, Hivep1, Hivep2, Hivep3, Hjurp, Hk1, Hk2, Hk3, Hlcs, Hlf, Hltf, Hlx, Hmbox1, Hmbs,
Hmces, Hmcn1, Hmcn2, Hmg20a, Hmg20b, Hmga1, Hmga2, Hmgb1, Hmgb2, Hmgb3, Hmgcl, Hmgcll1, Hmgcr, Hmgcs1, Hmgn1, Hmgn2, Hmgn3, Hmgn5, Hmgxb3, Hmgxb4, Hmmr, Hmox1, Hmox2, Hmx1, Hmx2,
Hnf1a, Hnf1b, Hnrnpa0, Hnrnpa1, Hnrnpa2b1, Hnrnpa3, Hnrnpab, Hnrnpc, Hnrnpd, Hnrnpdl, Hnrnpf, Hnrnph1, Hnrnph2, Hnrnph3, Hnrnpk, Hnrnpl, Hnrnpll, Hnrnpm, Hnrnpr, Hnrnpu, Hnrnpul1, Hnrnpul2, Hoatz, Hoga1, Homer1,
Homer2, Homer3, Homez, Hook1, Hook2, Hook3, Hopx, Hormad2, Hoxa1, Hoxa10, Hoxa11, Hoxa3, Hoxa4, Hoxa5, Hoxa7, Hoxa9, Hoxb1, Hoxb4, Hoxb5, Hoxb8, Hoxc10, Hoxc11, Hoxc13, Hoxc4, Hoxc5,
Hoxc6, Hoxc9, Hoxd1, Hoxd10, Hoxd13, Hoxd9, Hp1bp3, Hpca, Hpcal1, Hpcal4, Hpdl, Hpf1, Hpgds, Hpn, Hprt1, Hps1, Hps3, Hps4, Hps5, Hps6, Hpse, Hr, Hras, Hrh1, Hrh2,
Hrh3, Hrk, Hrob, Hs1bp3, Hs2st1, Hs3st1, Hs3st2, Hs3st3a1, Hs3st3b1, Hs3st4, Hs3st5, Hs3st6, Hs6st1, Hs6st3, Hsbp1, Hsbp1l1, Hscb, Hsd11b1, Hsd11b2, Hsd17b10, Hsd17b11, Hsd17b12, Hsd17b14, Hsd17b2, Hsd17b4,
Hsd17b7, Hsd17b8, Hsd3b7, Hsdl1, Hsdl2, Hsf1, Hsf2, Hsf2bp, Hsf3, Hsf4, Hsf5, Hsfy2, Hsh2d, Hsp90aa1, Hsp90ab1, Hsp90b1, Hspa12a, Hspa12b, Hspa13, Hspa14, Hspa1a, Hspa1b, Hspa1l, Hspa2, Hspa4,
Hspa4l, Hspa5, Hspa8, Hspa9, Hspb1, Hspb6, Hspb7, Hspb8, Hspb9, Hspbap1, Hspbp1, Hspd1, Hspe1, Hspg2, Hsph1, Htatip2, Htatsf1, Htr1a, Htr1b, Htr1f, Htr2b, Htr4, Htr5a, Htr5b, Htr6,
Htr7, Htra1, Htra2, Htra4, Hunk, Hus1, Hus1b, Huwe1, Hvcn1, Hyal1, Hyal2, Hyal3, Hycc1, Hycc2, Hydin, Hyi, Hykk, Hyls1, Hyou1, Hypk, Iah1, Iapp, Iars1, Iars2, Iba57,
Ibtk, Ica1, Ica1l, Icam1, Icam2, Icam5, Ice1, Ice2, Icmt, Icos, Icosl, Id1, Id2, Id3, Id4, Ide, Idh1, Idh2, Idh3a, Idh3b, Idh3g, Idi1, Idnk, Ido1, Ido2,
Ids, Idua, Ier2, Ier3, Ier3ip1, Ier5, Ier5l, Iffo1, Iffo2, Ifi203, Ifi204, Ifi206, Ifi207, Ifi208, Ifi209, Ifi211, Ifi213, Ifi214, Ifi27, Ifi27l2a, Ifi30, Ifi35, Ifi44l, Ifi47, Ifih1,
Ifit1, Ifit1bl1, Ifit1bl2, Ifit2, Ifit3, Ifit3b, Ifitm1, Ifitm10, Ifitm2, Ifitm3, Ifitm6, Ifitm7, Ifna4, Ifnar1, Ifnar2, Ifnb1, Ifngr1, Ifngr2, Ifnlr1, Ifrd1, Ifrd2, Ift122, Ift140, Ift172, Ift20,
Ift22, Ift25, Ift27, Ift38, Ift43, Ift46, Ift52, Ift54, Ift56, Ift57, Ift70a1, Ift70a2, Ift70b, Ift74, Ift80, Ift81, Ift88, Iftap, Igbp1, Igdcc3, Igf1, Igf1r, Igf2, Igf2bp1, Igf2bp2

Transcription factor: Isx (intestine specific homeobox)
